# Gsk3b (glycogen synthase kinase 3 beta)

Organism: Mus musculus
Source: TFLink, small- and large-scale evidence

Targets (1191):
1700056E22Rik, 3110070M22Rik, 3425401B19Rik, 4933427D14Rik, 5730596B20Rik, 6430548M08Rik, 6430550D23Rik, AA474408, Aars1, Abhd12, Abl1, Ablim1, Abtb3, Acaa2, Acad12, Acads, Acap2, Acap3, Acat3, Acbd4, Acd, Acly, Acox1, Actg1, Acvrl1,
Adamts8, Adat3, Add1, Adgra2, Adi1, Adora2b, Agpat3, Agpat4, Agtpbp1, Ahdc1, Aim2, Aip, Aipl1, Akap7, Akr7a5, Aktip, Alas1, Aldoa, Alx1, Amn1, Amotl1, Amotl2, Anapc4, Ankfy1, Ankrd11,
Ankrd13d, Ankrd2, Ankrd26, Ankrd44, Ankrd50, Anks1, Anxa3, Anxa5, Ap2m1, Ap2s1, Ap3d1, Ap4b1, Apoh, Apol8, Arap1, Arf2, Arfip2, Arhgap27, Arhgap42, Arhgef10, Arhgef17, Arhgef18, Arhgef2, Arid5a, Arih2,
Arl2bp, Arl6, Arl6ip5, Arl8a, Armc8, Arsj, Asb15, Ascc3, Asf1b, Ash2l, Aste1, Atad1, Atad3a, Atf6b, Atf7, Atg12, Atg13, Atg4b, Atg5lrt, Atl2, Atosa, Atp11a, Atp13a1, Atp2b1, Atp5f1d,
Atp5if1, Atp5mc2, Atp5mc3, Atp6v0c, Atp6v0d1, Atp6v0e2, Atp6v1b2, Atpsckmt, Atxn2, Atxn2l, Axl, Azin1, B3glct, Banf1, Bap1, Baz1b, BB014433, Bbs12, Bbs7, BC024978, Bcl10, Bcl11b, Bet1l, Bhlhe40, Bhlhe41,
Bid, Blcap, Bmp1, Bnip3, Bpifa6, Bptf, Brat1, Brca1, Brd2, Brd3, Brd7, Brix1, Btbd2, Btbd3, Btnl9, Bub1, Bud23, Bzw1, C1qbp, C2cd4c, C8a, Caap1, Cabin1, Cacna1a, Cacna1c,
Cacna1e, Cacnb3, Cald1, Calm1, Calm2, Calm3, Calr, Capns1, Capza1, Cars2, Casp8, Cast, Cav1, Cavin1, Cbarp, Cbln3, Cbx2, Ccdc136, Ccdc138, Ccdc191, Ccdc28a, Ccdc33, Ccdc78, Ccdc9, Cchcr1,
Ccnd1, Ccng1, Ccnl1, Ccnt1, Ccny, Cct5, Cd151, Cd2bp2, Cd300ld, Cdc16, Cdc37l1, Cdc40, Cdc42ep2, Cdh11, Cdh18, Cdh8, Cdip1, Cdk11b, Cdk17, Cdk2, Cdk9, Cdkl2, Cdkn2c, Ceacam3, Cebpa,
Cebpzos, Cenpt, Cep120, Cep89, Cep95, Ces1e, Cetn4, Cfap184, Cfap53, Chil3, Chmp2a, Chmp2b, Chmp3, Chmp6, Cibar2, Cimap2, Cldn23, Cmklr1, Cnih4, Cnot7, Cog2, Col11a1, Col17a1, Col1a1, Col1a2,
Col5a1, Col7a1, Commd3, Comtd1, Cops2, Cops3, Cops7b, Coq10b, Coro1b, Coro6, Cox19, Cpa6, Cpe, Cpeb1, Cpeb3, Cpsf1, Crbn, Crebrf, Crebzf, Crispld2, Crls1, Crtc2, Cry1, Csgalnact2, Csnk1g2,
Cspp1, Ctbp2, Ctdspl, Ctnnal1, Ctnnb1, Ctsa, Cttnbp2, Cx3cl1, Cxxc1, Cyfip2, Cyp17a1, Cyth3, D17H6S53E, Dand5, Dbf4, Dbn1, Dcaf12, Dclre1b, Dcp1b, Dcph1, Ddit3, Ddit4, Ddx19a, Ddx59, Decr1,
Dennd10, Dgcr6, Dhfr, Dhrs13, Diaph1, Dkk1, Dlg1, Dlg4, Dlg5, Dlgap2, Dmpk, Dmxl1, Dnajb2, Dnajb4, Dnajc28, Dnase1l1, Dnhd1, Dnlz, Dock4, Dock8, Dohh, Donson, Dpcd, Dph2, Dpy19l4,
Dpy30, Dpysl3, Dram1, Dtwd2, Dus2, Dusp10, Dusp5, Dux, Dvl1, Dync1h1, Dynlt1, Dzip3, E2f8, Ear6, Ecpas, Eed, Eef1a1, Eef2, Efhc1, Efna3, Egfem1, Egfl7, Egln1, Egr1, Ehd1,
Eid2, Eif1ad, Eif2ak3, Eif2ak4, Eif3b, Eif4ebp2, Eif4enif1, Eif4h, Elmod3, Emilin1, Emp1, Emx1, Eno4, Entrep1, Eny2, Eomes, Epha2, Erbin, Erc1, Ercc8, Ergic3, Erlin1, Ermp1, Etl4, Etv1,
Etv4, Exoc2, Exoc3, Exosc1, Exph5, Extl3, Fads3, Fah, Fam133b, Fam149a, Fam168b, Fam193a, Fam204a, Fam228b, Fam241b, Fam43a, Farp1, Fastkd3, Fbxo32, Fbxo33, Fbxo48, Fbxw2, Fbxw4, Fbxw7, Fchsd2,
Fdxacb1, Fgf2, Fgfr1, Fkbp14, Fkbp4, Fkbp8, Flnc, Foxa3, Foxm1, Foxp2, Frmd4a, Frmd8, Fxyd3, Fzr1, Galk2, Galnt1, Galnt11, Galnt6, Ganab, Gapdh, Garin1a, Gart, Gchfr, Gcnt1, Gcsh,
Gdap2, Gfod2, Ggnbp1, Ginm1, Gk, Glg1, Gli3, Gm10644, Gm10715, Gm10717, Gm10718, Gm10719, Gm10720, Gm10722, Gm10840, Gm10941, Gm11168, Gm12689, Gm20695, Gm21738, Gm26596, Gm27029, Gm28778, Gmfb, Gnao1,
Gnat1, Gnat3, Gng12, Gnl1, Golga7, Gpam, Gpi1, Gpn3, Gpr19, Greb1l, Grm6, Gstz1, Gtf2a1, Gtf2b, Gtf2h3, Gtf2ird1, Gtf3c2, Gtpbp2, Gtpbp4, H2bc7, H3c2, Hadhb, Haghl, Hdac7, Hddc3,
Herc2, Hes3, Hhat, Hid1, Hif1a, Higd1c, Hmgn1, Hnrnpf, Hoxa1, Hoxb5, Hps6, Hras, Hsd11b2, Hsd17b14, Hsp90ab1, Hspbap1, Hspg2, Hsph1, Hyal3, Hycc2, Iba57, Ica1, Icam5, Ier2, Iffo1,
Ifng, Ift46, Ift56, Igf1, Igf2r, Igkv20-101-2, Ik, Il18bp, Incenp, Ing1, Ints1, Ints13, Ints8, Ipo13, Iqcc, Irak2, Itpka, Itpr3, Jade1, Jagn1, Jak3, Kansl1, Kat6a, Kat6b, Katnbl1,
Kcnab1, Kcnk18, Kcnn2, Kctd10, Kctd9, Kdelr1, Kdelr3, Kidins220, Kif13a, Kif21b, Kif26b, Kif5b, Kifc3, Kirrel1, Kiss1r, Klc1, Klc2, Klf4, Klhdc1, Klhdc4, Klhdc8a, Kmt2a, Kmt2d, Kmt5a, Kmt5b,
Kntc1, Krtap1-4, Kti12, Kxd1, Lamtor4, Layn, Lce1e, Ldb1, Lgals12, Lgalsl, Limd2, Lingo1, Lix1l, Lman1, Lmln, Lonp1, Lrrc42, Lrrc56, Lrrc73, Lrrfip1, Lsm12, Lsm6, Ltbp4, Lyar, Lypla2,
Lyrm2, Lyst, Macf1, Macir, Maea, Magi2, Maip1, Man1a2, Man2b1, Map2k5, Map3k3, Map3k5, Map7d1, Mapk9, Marchf7, Mbd5, Mbd6, Mbip, Mcf2l, Mcm3ap, Meak7, Med26, Meox2, Mesd, Mettl17,
Mex3a, Mgarp, Mgat2, Micall2, Mid1, Mier1, Mier2, Miip, Mki67, Mllt3, Mllt6, Mlxipl, Mmaa, Mocs3, Morc2a, Morf4l1, Mpdu1, Mpi, Mroh2a, Mrpl11, Mrpl38, Mrpl41, Mrpl45, Mrpl48, Mrpl50,
Mrps12, Mrps24, Msh3, Msi2, Msrb1, Mst1r, Mterf3, Mtif2, Mtmr10, Mtnd1, Mtnd6, Mtpap, Mtrr, Mvd, Myc, Myh11, Myh14, Myh8, Myh9, Myl12b, Myo19, Myo6, Naa35, Naa60, Nat10,
Nav1, Naxd, Nbr1, Nckap5l, Ncoa2, Ndc80, Ndufa2, Ndufaf2, Ndufc1, Ndufs7, Ndufv1, Nectin2, Nectin3, Neil3, Nek4, Nek6, Nexn, Nfrkb, Nfs1, Ngdn, Nherf1, Niban2, Nlgn2, Nmbr, Nob1,
Noct, Nos1, Nr5a1, Nradd, Nsd2, Nsl1, Nt5c2, Nt5dc1, Nt5m, Nthl1, Nts, Nudcd1, Nudt8, Nup133, Nup35, Nup93, Nutf2, Nvl, Ocel1, Odad4, Odr4, Olfml3, Opcml, Or5ac22, Orai2,
Orc4, Orc5, Ormdl1, Os9, Osbpl1a, P4ha2, Pabir1, Pabpc1, Pacc1, Pacrg, Pacsin2, Padi4, Pak3, Palm, Pamr1, Pan2, Pank1, Pard3, Pard6a, Pax6, Pcbp3, Pcbp4, Pcdh1, Pcdh15, Pcdhga11,
Pcnx3, Pcsk4, Pde4c, Pde4d, Pde8b, Pds5b, Peds1, Pepd, Pex1, Pfn1, Pfn4, Pgap2, Pgghg, Phf1, Phf19, Phkb, Phlda1, Phlpp1, Phykpl, Pi4k2a, Pias3, Piezo1, Pigf, Pik3ap1, Pin4,
Pithd1, Pja1, Pkd2, Pkd2l1, Pkn3, Pla2g2f, Plaa, Plaat3, Plch2, Plec, Plekha1, Plekhh3, Pmel, Pms1, Pms2, Pnkp, Pnrc1, Podnl1, Pogk, Pola2, Pold2, Pole, Poll, Polr1e, Polr2i,
Polr3b, Polr3d, Polr3g, Por, Ppil4, Ppip5k2, Ppm1l, Ppp1r13l, Ppp1r9a, Ppp2cb, Ppp2r3a, Ppp4r3b, Ppp6r3, Pprc1, Prkaca, Prkci, Prkd2, Prkn, Prl5a1, Prmt2, Prmt9, Prop1, Prpf19, Prpf3, Prpsap1,
Prr11, Prr19, Prr3, Prrt4, Psap, Psat1, Psip1, Psmb4, Psmb8, Psmc1, Psmd1, Psme3, Psph, Ptdss1, Ptges3l, Ptov1, Ptp4a1, Ptp4a3, Ptpn1, Ptpn23, Ptprz1, Ptrh2, Ptx3, Pum3, Pxmp2,
Qars1, Qser1, Qtgal, R3hcc1l, Rab11a, Rab18, Rab34, Rab3b, Rabggtb, Rabl2, Rac1, Rad1, Raf1, Rap2a, Rara, Rassf1, Rbbp6, Rbbp8, Rbm3, Rbm48, Rcan3, Rcor1, Rdh16, Rdh5, Recql5,
Rere, Resf1, Retsat, Rexo1, Rfx1, Rfx5, Rhbdd1, Rhbdl1, Rhd, Ric8a, Riiad1, Rita1, Rmdn3, Rmnd1, Rmp64, Rnf14, Rnf150, Rnf44, Rnps1, Robo4, Rock2, Rogdi, Romo1, Rpia, Rpl24,
Rpl36a, Rpl6, Rpp21, Rps19, Rps25, Rps6ka1, Rps7, Rptor, Rrp7a, Rskr, Rsrc2, Rtp3, Rubcn, Rundc1, S100a4, S100pbp, S1pr2, Sac3d1, Sack1d, Sacm1l, Sacs, Samhd1, Sar1b, Sars2, Sat2,
Satb2, Scn4a, Scoc, Scyl2, Sdhaf2, Sec16a, Sec24a, Sec61a1, Seh1l, Selenoi, Selenop, Selenow, Sem1, Senp2, Senp8, Sephs1, Septin8, Serf1, Serpinb8, Sertad1, Sestd1, Setd5, Setd6, Setd7, Setx,
Sfxn5, Sgce, Sgk1, Sgms1, Sh2d6, Sh3bgrl3, Shisa6, Siah1b, Sipa1l1, Siral2, Sirt6, Skic8, Slc11a1, Slc12a1, Slc19a1, Slc23a1, Slc25a10, Slc25a24, Slc25a40, Slc26a11, Slc29a1, Slc2a1, Slc30a1, Slc35a1, Slc35b1,
Slc35b2, Slc39a14, Slc45a3, Slc46a1, Slc49a4, Slc4a1, Slc4a1ap, Slc5a5, Slc5a6, Slc60a2a, Slc66a1, Slc6a8, Slc9a1, Slc9a8, Slco1a5, Slco2b1, Slfn5, Slit2, Slit3, Smad3, Smad7, Smarca5, Smarcad1, Smarcc2, Smc6,
Smg5, Smim8, Snapc2, Snrpa, Snrpd3, Snx11, Snx14, Snx21, Snx4, Socs2, Socs4, Sod1, Son, Sorcs1, Sowahc, Sox5, Spaca4, Spag5, Spata24, Spata6l, Spc24, Spcs1, Spcs2, Specc1, Speg,
Spem2, Spindoc, Spmip8, Sprtn, Srrm4, Srsf3, Srsf9, Ssc5d, St3gal3, St7l, Stag1, Stat3, Stat6, Stau2, Steap3, Stk4, Stn1, Stoml1, Stxbp2, Suco, Sycp3, Sympk, Synpo, Sys1, Syt7,
Tacc3, Taf1a, Tap1, Tardbp, Tas2r135, Tas2r40, Tatdn3, Taz, Tbx3, Tcirg1, Tdrp, Tepsin, Tesc, Tesmin, Tfip11, Tfrc, Tgfb1, Tgif1, Tgm2, Thap3, Thap4, Thra, Timm10b, Tjp2, Tlcd1,
Tln1, Tm7sf2, Tm9sf1, Tmcc3, Tmem101, Tmem109, Tmem242, Tmem63b, Tmem79, Tmem97, Tmigd3, Tmod2, Tnfrsf19, Tnfrsf26, Tnik, Tnk1, Tnrc18, Tpgs1, Tpt1, Trafd1, Traj15, Trappc4, Trf, Trim2, Trim41,
Trim47, Trim59, Trim62, Triobp, Trmt1, Trmt10c, Trmt44, Trp53bp1, Trp53inp1, Trp53tg5, Trpm8, Trpv2, Trpv6, Tsc2, Tsc22d1, Tsen54, Tsg101, Tsn, Tspan12, Tspan5, Tspyl1, Ttc13, Ttc22, Ttc7, Ttc9,
Ttll1, Ttll13, Ttll5, Tubgcp6, Tusc1, Tut4, Txn2, Txndc5, Txnip, Tyw5, U2af1, Uba52, Uba6, Ubap1, Ube2e2, Ube2e3, Ube2l6, Ube2o, Ube2s, Ubn2, Ubr2, Ubr7, Ufc1, Ufsp1, Ugdh,
Unc5cl, Upb1, Uqcc2, Use1, Usp1, Usp16, Usp20, Usp21, Usp28, Usp34, Usp35, Usp38, Usp48, Utp6, Vars1, Vmp1, Vps13a, Vps13d, Vps33b, Vps35, Vps36, Vps51, Vps72, Vps8, Vrtn,
Wasf1, Washc4, Wbp2, Wdfy3, Wdr38, Wdr4, Wdr5, Wdr6, Wdr75, Wee2, Wipi2, Wnt5a, Wwc2, Xrcc6, Xrra1, Yars1, Ybx2, Yipf4, Ypel2, Ypel3, Zbtb1, Zbtb14, Zbtb18, Zbtb25, Zbtb37,
Zbtb4, Zbtb45, Zbtb49, Zbtb6, Zbtb9, Zc2hc1b, Zc3h6, Zc3h7a, Zc3h7b, Zdhhc16, Zdhhc17, Zer1, Zfand1, Zfand3, Zfp11, Zfp143, Zfp36l2, Zfp383, Zfp384, Zfp385b, Zfp407, Zfp41, Zfp428, Zfp511, Zfp597,
Zfp599, Zfp606, Zfp639, Zfp644, Zfp740, Zfp788, Zfp821, Zfp866, Zfp961, Zfp974, Zhx3, Zkscan14, Zmiz1, Zng1, Znrd2, Zswim7
